Organism: Homo sapiens
Source: miEAA, NPInter mature

microRNAs (22):
hsa-miR-1252-5p, hsa-miR-149-3p, hsa-miR-150-3p, hsa-miR-185-3p, hsa-miR-196a-3p, hsa-miR-196b-3p, hsa-miR-296-3p, hsa-miR-3153, hsa-miR-331-3p, hsa-miR-335-3p, hsa-miR-377-3p, hsa-miR-421, hsa-miR-4261, hsa-miR-4311, hsa-miR-4458, hsa-miR-4500, hsa-miR-495-3p, hsa-miR-548x-3p, hsa-miR-655-3p, hsa-miR-877-3p, hsa-miR-92a-1-5p, hsa-miR-98-5p

microRNA set: HAND1
